Organism: Canis lupus familiaris
Source: Gene Ontology annotations
Aspect: molecular function
Evidence codes: IBA biological aspect of ancestor; IEA electronic annotation

Genes annotated directly (1):
- NAPRT: enables, IEA; IBA

GO term: nicotinate phosphoribosyltransferase activity
Catalysis of the reaction: nicotinate + 5-phospho-alpha-D-ribose 1-diphosphate + ATP + H2O = nicotinate beta-D-ribonucleotide + ADP + phosphate + diphosphate.
Identifier: GO:0004516
Parent terms: is a ligase activity, forming carbon-nitrogen bonds
